# ZNF101 (zinc finger protein 101)

Organism: Homo sapiens
Source: ChEA3 tissue library, pancreas
Content: genes co-expressed with the factor in samples of this tissue

Co-expressed genes (300):
ZNF383 FCAR LRRC57 ZNF665 CFAP74 SPN ADGRD2 NIBAN3 AP4S1 ZC3H12D RPS6KA5 ZNF556 IL12RB1 ZNF713 ZBTB8B ZNF891 INPP5B GABPB2 ZNF793 ZNF765 ODF2L HINFP C2orf92 USHBP1 ZNF347
IGHVII-30-43 ZNF26 TSPAN10 C5AR2 TMEM266 ZNF611 ZNF527 TTC16 USP8 ZNF814 TMEM116 OR7D2 MPV17L ZBTB8A CA5A ZNF829 NANOG TAF8 CCDC122 TRIM73 NOPCHAP1 ZNF506 AC017081.1 AC017081.3 ZNF37BP
ZNF8 KIF6 KPNA5 PABIR3 ASB3 XPNPEP3 RPAP2 GK5 ZNF70 SFXN2 ASTN2 SAG KIAA1328 MORN3 SEPTIN7P2 CFAP97D1 KCTD19 RILPL1 RNFT2 TCF23 RNF125 C4orf36 SFT2D2 CYP1A2 FAM228B
CCDC180 RAD51D TSEN2 CCDC30 CHST12 ZNF557 RP11-111M22.2 FAM227A SIGLEC10 MRPS17P1 DFFB CCL16 GTF2IRD2 SULT1B1 SLC35E3 CATSPERG TMEM212 CYP4F8 PDE6A GPALPP1 FAM221A LDHAL6CP EFCAB6 MYLK3 PLEKHD1
ZNF791 SLFN12L NUBPL NMNAT1 SCAND2P TCEANC2 TMEM45A HLA-DQA1 CRYBB2P1 SLC1A6 HAMP FRK ADAM32 PCBD2 STRC BLOC1S6 HERC2P8 ACSF3 SLC26A8 MTO1 CRX RP11-307A17.2 HYKK OPHN1 ZNF490
LY9 DRAXIN PSPN AC073065.3 ORC4 KCNG4 MORC4 PCDHGA8 TBC1D8B CFLAR TIMM23B N4BP2L2 CCDC169 HTN1 DNAAF1 EFCAB5 GSG1 PUS7L PEAK1 INTU ATP1A4 CFAP69 XRCC2 ZNF169 AF111168.1
SHISAL2A MIPOL1 PPP5D1P RNF115 FAM241A IDO2 HERC2P5 TSLIG3C ASPA ADAMTSL3 CEP89 RBM28 HELB DMAC2L SLC60A2 WDPCP ZNF225 PRSS40A BORCS8 RASEF FBXW12 ARSG SLC52A1 METTL2B PIGL
ZNF382 CACNB4 AGO3 AC156455.2 FBXO15 MYCBPAP ZNF674 TMEM182 AC004813.1 ZNF283 SCAI GTF2IP7 KCNE1 GOLGA2P5 ZNF233 EPPIN CATSPER2 C3orf62 LCLAT1 GNRHR2 WFDC1 LRIG2 CTC-281F24.3 STARD9 COLEC12
SLC24A4 RP11-551L14.4 BCAS4 CICP27 CYSLTR1 SLC25A16 ZNF37A MAPKAPK5 WHAMMP3 ATP9B NPHP1 ZNF766 ZNF471 TNFRSF9 TRPV3 KIR3DX1 ZNF440 EPB41L4A DRC8 RYR3 ZNF7 ZNF280D TIGD1 DDHD1 PINLYP
C15orf40 OPA3 MYO15A ACBD7 PARP15 ZNF19 SMG1P7 PCDHGA6 ZNF426 CSPG4P12 TPM3P9 IZUMO1 DDX19A NPFFR1 ABHD1 NOL9 ZNF788P IL21R NEK5 SPEF2 AL136097.1 NRDE2 EFCAB11 C1orf167 MDM4
DACT3 METTL21A CEACAM22P C2orf81 ACOT11 FSIP2 FTO DZANK1 DUSP18 PAAF1 SFXN5 SCLY POU5F2 KLHL33 L2HGDH RP11-286N22.8 HERC2P9 TMEM192 ZNF385C GYG2P1 SMYD4 PRSS27 AMD1P4 METTL6 ALOX12P2
ATP6V0A2 FCRL5 FAM186A EFHC1 GRM6 METTL8 CASP16P C2CD3 TSSC2 ZNF431 DHODH CCDC171 CDKL5 SLC4A5 ZNF605 SYNPO2L ZBTB25 LILRA2 MMS22L CHRNA7 RPP14 LINC02210 ZC3H8 ADGRE2 CCDC90B
